# negative regulation of synaptic vesicle recycling

Organism: Drosophila melanogaster
Source: Gene Ontology annotations
Aspect: biological process
Evidence codes: IMP mutant phenotype

Any process that stops, prevents or reduces the frequency, rate or extent of synaptic vesicle recycling.

Genes annotated directly (1):
- sky (skywalker): involved in, IMP PMID:21458671; IMP PMID:25422373

Identifier: GO:1903422
Synonyms: down regulation of synaptic vesicle recycling; down-regulation of synaptic vesicle recycling; downregulation of synaptic vesicle recycling
Parent terms: is a negative regulation of transport; is a regulation of synaptic vesicle recycling
Regulates: negatively regulates synaptic vesicle recycling
